Organism: Rattus norvegicus
Source: SMPDB, Enrichment Map gene sets
Note: members projected from human orthologs

Genes (7):
Hrh1, Prkcb, Nfkb1, Gnb1, Plcb1, Itpr1, Gnaq

Pathway: Mizolastine H1-Antihistamine Action
Identifier: SMP0060230
